triamcinolone
Homo sapiens, DSigDB

Evidence: approved drug, ChEMBL activity

Targets (8):
- NFKB1 (nuclear factor kappa B subunit 1): Potency 28.2 nM
- NFE2L2 (NFE2 like bZIP transcription factor 2): Potency 82.0 nM; Potency 410.9 nM
- CYP3A4 (cytochrome P450 family 3 subfamily A member 4)
- CYP2C19 (cytochrome P450 family 2 subfamily C member 19)
- CYP2D6 (cytochrome P450 family 2 subfamily D member 6 (gene/pseudogene))
- CYP2C9 (cytochrome P450 family 2 subfamily C member 9)
- NR3C1 (nuclear receptor subfamily 3 group C member 1): Potency 112.2 nM
- CYP1A2 (cytochrome P450 family 1 subfamily A member 2)
